glycoprotein biosynthetic process
Bos taurus, Gene Ontology annotations

The chemical reactions and pathways resulting in the formation of glycoproteins, a protein that contains covalently bound glycose (i.e. monosaccharide) residues; the glycose occurs most commonly as oligosaccharide or fairly small polysaccharide but occasionally as monosaccharide.

Identifier: GO:0009101
Synonyms: glycoprotein anabolism; glycoprotein biosynthesis; glycoprotein formation; glycoprotein synthesis
Parent terms: is a macromolecule biosynthetic process; is a glycoprotein metabolic process; is a carbohydrate derivative biosynthetic process
Child terms with annotated genes: protein N-linked glycosylation (64); N-glycan processing (13); protein O-linked glycosylation (101); proteoglycan biosynthetic process (41); protein co-translational transfer of dolichol-linked oligosaccharide (1)
Aspect: biological process
Evidence codes: IBA biological aspect of ancestor; IDA direct assay; IEA electronic annotation; ISS sequence or structural similarity

Genes annotated directly (13):
- FUT9 (fucosyltransferase 9): involved in, IEA; ISS
- ST3GAL5 (ST3 beta-galactoside alpha-2,3-sialyltransferase 5): involved in, IEA; IBA
- FUT2 (fucosyltransferase 2): involved in, IDA PMID:10814703
- NUS1 (NUS1 dehydrodolichyl diphosphate synthase subunit): involved in, IBA; IEA
- FUT1 (fucosyltransferase 1): involved in, IDA PMID:10814703
- ST6GALNAC1 (ST6 N-acetylgalactosaminide alpha-2,6-sialyltransferase 1): involved in, IEA; IBA
- DDOST (dolichyl-diphosphooligosaccharide--protein glycosyltransferase non-catalytic subunit): involved in, ISS
- ARFGEF1 (ADP ribosylation factor guanine nucleotide exchange factor 1): acts upstream of positive effect, ISS
- COG7 (component of oligomeric golgi complex 7): involved in, ISS
- ST3GAL6 (ST3 beta-galactoside alpha-2,3-sialyltransferase 6): involved in, IEA; ISS; IBA
- DAD1 (defender against cell death 1): involved in, ISS
- GCNT1 (glucosaminyl (N-acetyl) transferase 1): involved in, IEA; ISS
- ST3GAL3 (ST3 beta-galactoside alpha-2,3-sialyltransferase 3): involved in, IEA; IBA

Genes annotated directly: involved in, IEA (67):
- ALG2 (ALG2 alpha-1,3/1,6-mannosyltransferase)
- B3GALNT2 (beta-1,3-N-acetylgalactosaminyltransferase 2)
- B3GALT1 (beta-1,3-galactosyltransferase 1)
- B3GALT2 (beta-1,3-galactosyltransferase 2)
- B3GALT4 (beta-1,3-galactosyltransferase 4)
- B3GALT5 (beta-1,3-galactosyltransferase 5)
- B3GALT6 (beta-1,3-galactosyltransferase 6)
- B3GALT9 (beta-1,3-galactosyltransferase 9)
- B3GNT2 (UDP-GlcNAc:betaGal beta-1,3-N-acetylglucosaminyltransferase 2)
- B3GNT3 (UDP-GlcNAc:betaGal beta-1,3-N-acetylglucosaminyltransferase 3)
- B3GNT4 (UDP-GlcNAc:betaGal beta-1,3-N-acetylglucosaminyltransferase 4)
- B3GNT5 (UDP-GlcNAc:betaGal beta-1,3-N-acetylglucosaminyltransferase 5)
- B3GNT6 (UDP-GlcNAc:betaGal beta-1,3-N-acetylglucosaminyltransferase 6)
- B3GNT7 (UDP-GlcNAc:betaGal beta-1,3-N-acetylglucosaminyltransferase 7)
- B3GNT8 (UDP-GlcNAc:betaGal beta-1,3-N-acetylglucosaminyltransferase 8)
- B3GNT9 (UDP-GlcNAc:betaGal beta-1,3-N-acetylglucosaminyltransferase 9)
- B4GALT3 (beta-1,4-galactosyltransferase 3)
- B4GALT4 (beta-1,4-galactosyltransferase 4)
- B4GALT5 (beta-1,4-galactosyltransferase 5)
- B4GALT6 (beta-1,4-galactosyltransferase 6)
- B4GAT1 (beta-1,4-glucuronyltransferase 1)
- COG3 (component of oligomeric golgi complex 3)
- CRPPA (CDP-L-ribitol pyrophosphorylase A)
- DPM3 (dolichyl-phosphate mannosyltransferase subunit 3, regulatory)
- EXT1 (exostosin glycosyltransferase 1)
- EXT2 (exostosin glycosyltransferase 2)
- EXTL1 (exostosin like glycosyltransferase 1)
- EXTL3 (exostosin like glycosyltransferase 3)
- F6QK68
- FUT4 (fucosyltransferase 4)
- FUT6 (fucosyltransferase 6)
- FUT7 (fucosyltransferase 7)
- FUT8 (fucosyltransferase 8)
- GCNT2 (glucosaminyl (N-acetyl) transferase 2)
- LARGE1 (LARGE xylosyl- and glucuronyltransferase 1)
- LOC539818 (ribophorin I-like)
- MGAT1 (alpha-1,3-mannosyl-glycoprotein 2-beta-N-acetylglucosaminyltransferase)
- MGAT4B (alpha-1,3-mannosyl-glycoprotein 4-beta-N-acetylglucosaminyltransferase B)
- MGAT5 (alpha-1,6-mannosylglycoprotein 6-beta-N-acetylglucosaminyltransferase)
- MGAT5B (alpha-1,6-mannosylglycoprotein 6-beta-N-acetylglucosaminyltransferase B)
- NPC1 (NPC intracellular cholesterol transporter 1)
- OSTC (oligosaccharyltransferase complex non-catalytic subunit)
- POFUT3 (protein O-fucosyltransferase 3)
- POFUT4 (protein O-fucosyltransferase 4)
- POMGNT1 (protein O-linked mannose N-acetylglucosaminyltransferase 1 (beta 1,2-))
- RPN1 (ribophorin I)
- ST3GAL1 (ST3 beta-galactoside alpha-2,3-sialyltransferase 1)
- ST3GAL2 (ST3 beta-galactoside alpha-2,3-sialyltransferase 2)
- ST3GAL4 (ST3 beta-galactoside alpha-2,3-sialyltransferase 4)
- ST6GAL1 (ST6 beta-galactoside alpha-2,6-sialyltransferase 1)
- ST6GAL2 (ST6 beta-galactoside alpha-2,6-sialyltransferase 2)
- ST6GALNAC2 (ST6 N-acetylgalactosaminide alpha-2,6-sialyltransferase 2)
- ST6GALNAC3 (ST6 N-acetylgalactosaminide alpha-2,6-sialyltransferase 3)
- ST6GALNAC4 (ST6 N-acetylgalactosaminide alpha-2,6-sialyltransferase 4)
- ST6GALNAC5 (ST6 N-acetylgalactosaminide alpha-2,6-sialyltransferase 5)
- ST6GALNAC6 (ST6 N-acetylgalactosaminide alpha-2,6-sialyltransferase 6)
- ST8SIA1 (ST8 alpha-N-acetyl-neuraminide alpha-2,8-sialyltransferase 1)
- ST8SIA2 (ST8 alpha-N-acetyl-neuraminide alpha-2,8-sialyltransferase 2)
- ST8SIA3 (ST8 alpha-N-acetyl-neuraminide alpha-2,8-sialyltransferase 3)
- ST8SIA4 (ST8 alpha-N-acetyl-neuraminide alpha-2,8-sialyltransferase 4)
- ST8SIA5 (ST8 alpha-N-acetyl-neuraminide alpha-2,8-sialyltransferase 5)
- ST8SIA6 (ST8 alpha-N-acetyl-neuraminide alpha-2,8-sialyltransferase 6)
- STT3A (STT3 oligosaccharyltransferase complex catalytic subunit A)
- STT3B (STT3 oligosaccharyltransferase complex catalytic subunit B)
- TNIP1 (TNFAIP3 interacting protein 1)
- UGGT1 (UDP-glucose glycoprotein glucosyltransferase 1)
- UGGT2 (UDP-glucose glycoprotein glucosyltransferase 2)

Genes annotated directly: involved in, IBA (5):
- ALG1 (ALG1 chitobiosyldiphosphodolichol beta-mannosyltransferase)
- ALG3 (ALG3 alpha-1,3- mannosyltransferase)
- C13H20orf173 (chromosome 13 C20orf173 homolog)
- GAL3ST2 (galactose-3-O-sulfotransferase 2)
- GMPPB (GDP-mannose pyrophosphorylase B)

Further genes annotated to more specific terms (122):
POMT1, PGM3, SLC10A7, XYLT1, GALNT5, MAGT1, LOC107132045, POMT2, GALNT17, ALG9, MGAT4F, ALG5, TMEM258, GALNTL6, SLC35D1, B3GAT3, CHST13, ENTPD5, HS3ST3A1, MGAT4D, MOGS, TMTC4, OST4, RFT1, GALNT9,
GALNT16, ANGPT1, OGT, B3GLCT, GALNT11, CHSY3, A0A3Q1M271, POGLUT2, GNPTAB, GALNT1, POMK, XXYLT1, GALNT18, B3GAT1, SRD5A3, POMGNT2, TMTC3, KRTCAP2, MGAT4C, RXYLT1, GALNT15, HS3ST4, HS2ST1, GLCE, CHPF,
GALNT14, GXYLT2, RPN2, GALNT10, UST, MGAT4E, PMM2, TMTC1, DPM2, HS3ST3B1, FUT2B, FKTN, ALG6, FKRP, EOGT, GANAB, HS6ST3, B4GALT1, CHST3, ALG8, XYLT2, CHST9, CHST12, CSGALNACT1, PLOD3,
MGAT4A, CSGALNACT2, NDST2, NDST1, POGLUT1, POFUT1, COLGALT1, GALNT13, TMEM260, CHST8, NDST3, CHSY1, TUSC3, GALNT6, C1GALT1C1, MGAT2, MAN1C1, TET3, UBE2J1, PRKCSH, DERL3, GORAB, GALNT7, GALNT8, HS3ST1,
NDST4, CHST7, PXYLP1, GALNT3, CHPF2, DOLPP1, GALNT2, CHST11, LOC523130, ALG11, TET2, ALG10, TMTC2, ALG14, LARGE2, GXYLT1, POFUT2, IGF1, DPAGT1, DSE, UGDH, DPM1
